GO term: vein smooth muscle contraction
Species: Canis lupus familiaris
Database: Gene Ontology annotations
Description: A process in which force is generated within smooth muscle tissue, resulting in a change in muscle geometry. This process occurs in the vein. Force generation involves a chemo-mechanical energy conversion step that is carried out by the actin/myosin complex activity, which generates force through ATP hydrolysis. The vein is a vessel carrying blood away from the capillary beds.
Identifier: GO:0014826
Parent terms: is a phasic smooth muscle contraction; is a vascular associated smooth muscle contraction
Aspect: biological process
Evidence codes: IBA biological aspect of ancestor; IEA electronic annotation

Genes annotated directly (4):
- EDN1 (endothelin 1): involved in, IBA; IEA
- EDN2 (endothelin 2): involved in, IBA; IEA
- EDN3 (endothelin 3): involved in, IEA; IBA
- EDNRB (endothelin receptor type B): involved in, IEA
